Organism: Homo sapiens
Source: ChEA3 tissue library, other lower GI
Content: genes co-expressed with the factor in samples of this tissue

Co-expressed genes (300):
NRK FOXP2 GFRA1 ANK2 SLC5A7 KIAA0408 PKIA PDE5A SLITRK3 KLHL4 SORCS3 FBN2 DCLK1 GRIK3 PBX3 KCNT2 SH3GL3 FAT3 GPC3 PLP1 MEIS2 SCN7A SGCD IL1RAPL1 NWD2
FAT4 ELAVL4 SEMA3D STOX2 SLITRK1 LAMA4 NDUFB4P2 PTPRZ1 MYT1 CDON NELL1 ZEB2 HS3ST5 TENM1 FZD7 SGO1P1 PDZRN4 RP6-60B16.1 LRRTM3 LDHAL6DP TMEFF2 OGN NFU1P2 FIBIN TAGLN3
LRRC17 ARPP21 CDH19 GUCY1A1 LRRN3 RBM17P2 CDK6 RP11-119H12.4 CTNNA3 RBMS3 COLEC12 CHRM3 RIMS3 RP11-292B8.2 RSPO2 SLITRK6 RP11-576C2.1 ASPN SLIT2 GAB1 DRD1 RBM17P3 TMEM178B DMD PDE1C
BCHE PDE1A SOX11 CTB-56J15.1 KCNA1 RP11-466H18.1 MEST RPS3AP42 ADGRL2 TSPAN2 AP000857.2 FSTL1 RAB3C FBN1 ITM2A DCX PCP4L1 ALK PEG10 ZNF804B ADGRL3 PPP1R3A DNAJA1P4 C1QTNF3 PIEZO2
SEMA3C ZNF804A SOX2 CAMK4 VSTM2A ASCL1 IL1RAPL2 PPP1R12B HADHAP1 RP11-160H12.3 COL21A1 SOX21 RARB GPC6 MTRNR2L11 CNTNAP2 DPPA2P1 HAUS1P3 C3orf70 RPL17P19 STMN2 ROBO2 PLXDC2 ZNF354B NEXMIF
ANOS1 DPYSL3 DSCAM CNTNAP3B TEX47 MAB21L2 LRRC55 KIF5C VN1R76P PAICSP4 PHOX2B AC005307.3 ITGB1BP2 MN1 CNTNAP4 MTND4LP9 PRKG1 EBF3 PGM5 MYOM1 ANKRD20A10P IGF2BP1 FSTL5 CTD-2146O16.1 LHX8
CCND2 OR5P2 RPL18AP14 MPDZ NCAM1 ZNF521 AGKP1 TCF21 ZNF536 EBF2 CDY4P NOL4 CPE ZFHX4 HNRNPCP6 PSMA6P1 FHL1 BMP5 SRY KANK4 PLAG1 PDLIM3 TMPRSS11A WDR74 EDIL3
NR3C1 LIFR PRSS35 RP11-777B9.1 KCNQ5 DRP2 RPL23AP33 KITLG FAT1 CNTN6 GNG2 KCNH8 MYLK POSTN KCTD12 GRHL3 SHISA3 GAP43 RAB9B RPS15AP3 DACT1 OR5E1P RP11-424I3.1 COL6A6 CTD-2265D6.2
TUBA1A OR5P4P OR5P3 RTL9 SEPTIN14P12 FOXA1 FAM47A RANP2 REEP1 CACNA1E RPL21P109 RTL3 IGDCC4 HDAC1P1 NEDD4L HS6ST2 HMGCLL1 PEG3 FZD4 GUCY1B1 CHRNA3 APC NRXN1 LYVE1 EPHA3
PAX9 BMP3 EEIG2 WDR82P2 TMTC2 IGFBPL1 SPTBN1 CADM2 SORBS1 TXNP5 AGTR1 MTSS1 MAPRE2 HHIP BEND4 SFRP2 NRP2 TATDN2P3 SCHIP1 PCDH9 PHLDB2 ATRNL1 RP11-169K19.1 AC009474.1 TEX15
PCDH18 TMOD2 KLHL23 TGFBR3 RBM17P1 MTND6P32 NTM CHRM2 COL20A1 GDF6 SULT1E1 HMGA2 RP11-673D15.8 PTPRD BNC2 RP11-311B14.1 RCAN2 JCAD WSCD2 HINT2P1 ANKRD50 MAGEE2 HNRNPA1P29 PTGER3 SYT4
CELF2 PDE3A MYO1B AKAP12 GPR87 RTN1 RP11-21G15.1 RP1-62D2.4 NEUROD4 KCNH7 CAPNS2 NEURL1B SLC35F1 TBC1D1 LRRN1 AKAP6 ITGA9 IGF2BP3 LRIG3 CNMD RAD51AP2 C7 PJA1 NPM1P8 RP11-5N19.3

Transcription factor: MEOX2 (mesenchyme homeobox 2)
